Organism: Mus musculus
Source: miEAA, miRWalk GO mature

microRNAs (24):
- mmu-miR-324-3p
- mmu-miR-758-3p
- mmu-miR-124-3p
- mmu-miR-125b-5p
- mmu-miR-149-5p
- mmu-miR-7b-5p
- mmu-miR-93-5p
- mmu-miR-223-3p
- mmu-miR-195a-5p
- mmu-miR-449a-5p
- mmu-miR-541-5p
- mmu-miR-34a-5p
- mmu-miR-17-5p
- mmu-miR-298-5p
- mmu-miR-9-5p
- mmu-miR-136-5p
- mmu-miR-135b-5p
- mmu-miR-362-5p
- mmu-let-7b-5p
- mmu-miR-29b-3p
- mmu-miR-34b-5p
- mmu-miR-199a-5p
- mmu-miR-29a-3p
- mmu-miR-26a-5p

microRNA set: GO0005720 nuclear heterochromatin
